Organism: Xenopus tropicalis
Source: Gene Ontology annotations
Aspect: molecular function
Evidence codes: IBA biological aspect of ancestor

Genes annotated directly (2):
- abcg1 (ATP binding cassette subfamily G member 1): enables, IBA
- abcg4 (ATP binding cassette subfamily G member 4): enables, IBA

GO term: ABC-type sterol transporter activity
Enables the transfer of a solute or solutes from one side of a membrane to the other according to the reaction: ATP + H2O + sterol(in) = ADP + phosphate + sterol(out).
Identifier: GO:0034041
Parent terms: is a ATPase-coupled lipid transmembrane transporter activity; is a ABC-type transporter activity
